N'-nitrosonornicotine
Homo sapiens, Harmonizome dataset CTD Gene-Chemical Interactions

A pyrrolidine that has formula C9H11N3O. (Chemical Entities of Biological Interest Ontology, CHEBI_80502)

Link: http://ctdbase.org/detail.go?type=chem&acc=C008655
Set type: chemical
Association: gene-chemical associations by manual literature curation
Measurement: association by literature curation

Genes (10):
- CHRNA3 (cholinergic receptor nicotinic alpha 3 subunit)
- CHRNA5 (cholinergic receptor nicotinic alpha 5 subunit)
- CHRNB4 (cholinergic receptor nicotinic beta 4 subunit)
- CYP1A1 (cytochrome P450 family 1 subfamily A member 1)
- CYP2A13 (cytochrome P450 family 2 subfamily A member 13)
- CYP2A6 (cytochrome P450 family 2 subfamily A member 6)
- GATA3 (GATA binding protein 3)
- STAT1 (signal transducer and activator of transcription 1)
- UGT1A4 (UDP glucuronosyltransferase family 1 member A4)
- UGT2B10 (UDP glucuronosyltransferase family 2 member B10)
